Organism: Xenopus tropicalis
Source: Gene Ontology annotations
Aspect: biological process
Evidence codes: IBA biological aspect of ancestor

Genes annotated directly (1):
- ptrh2 (peptidyl-tRNA hydrolase 2): involved in, IBA

GO term: positive regulation of anoikis
Any process that activates or increases the frequency, rate or extent of anoikis.
Identifier: GO:2000210
Synonyms: positive regulation of detachment induced cell death; positive regulation of suspension induced apoptosis
Parent terms: is a positive regulation of apoptotic process; is a regulation of anoikis
Regulates: positively regulates anoikis
